Monkeypox virus Zaire-96-I-16 G7R (gene: G7R)
Homo sapiens, Enrichr library Virus-Host PPI P-HIPSTer 2020

Set type: human proteins that interact, or are predicted to interact, with a virus or viral protein
Resource: http://phipster.org/

Genes (22):
- ARHGEF11 (Rho guanine nucleotide exchange factor 11)
- ATM (ATM serine/threonine kinase)
- BAG3 (BAG cochaperone 3)
- BRCA1 (BRCA1 DNA repair associated)
- CD8A (CD8 subunit alpha)
- DAAM1 (dishevelled associated activator of morphogenesis 1)
- DIAPH1 (diaphanous related formin 1)
- ENAH (ENAH actin regulator)
- FASLG (Fas ligand)
- FMNL1 (formin like 1)
- FN1 (fibronectin 1)
- GRB2 (growth factor receptor bound protein 2)
- HSPA5 (heat shock protein family A (Hsp70) member 5)
- PFAS (phosphoribosylformylglycinamidine synthase)
- SRC (SRC proto-oncogene, non-receptor tyrosine kinase)
- SRPK2 (SRSF protein kinase 2)
- STAT1 (signal transducer and activator of transcription 1)
- STAT3 (signal transducer and activator of transcription 3)
- TARS1 (threonyl-tRNA synthetase 1)
- UBC (ubiquitin C)
- UBD (ubiquitin like modifier D)
- VARS1 (valyl-tRNA synthetase 1)
